proteasome regulatory particle assembly
Aspergillus nidulans FGSC A4, Gene Ontology annotations

The aggregation, arrangement and bonding together of a mature, active proteasome regulatory particle complex.

Identifier: GO:0070682
Synonyms: proteasome regulatory complex assembly
Parent terms: is a proteasome assembly
Aspect: biological process
Evidence codes: IBA biological aspect of ancestor; IEA electronic annotation

Genes annotated directly (1):
- ANIA_01371 (uncharacterized protein): involved in, IBA; IEA

Genes annotated directly: involved in, IEA (7):
rpt4, rpt1, ANIA_06988, ANIA_04236, ANIA_02213, rpt3, ANIA_01209
